dystonia 28, childhood-onset
Rattus norvegicus, Alliance of Genome Resources disease annotations

A dystonia characterized by onset of progressive dystonia in the first decade of life resulting in gait upper limbs, neck, and orofacial region difficulties, elongated face with bulbous nose, some have abnormal eye movements and potential delayed motor and/or cognitive development with mild intellectual disability that has material basis in heterozygous mutation in the KMT2B gene on chromosome 19p13.

Identifier: DOID:0060936
Synonyms: DYT28
Parent terms: is a autosomal dominant disease; is a dystonia
Evidence codes: IEA electronic annotation

Associated genes (1):
- Kmt2b (lysine methyltransferase 2B): implicated via orthology, IEA based on KMT2B (Hsa)
